TSPYL4
Homo sapiens, miEAA, miRTarBase mature

microRNAs (39):
- hsa-miR-6757-5p
- hsa-miR-6785-5p
- hsa-miR-4779
- hsa-miR-7106-5p
- hsa-miR-6731-5p
- hsa-miR-6780a-5p
- hsa-miR-4728-5p
- hsa-miR-6797-5p
- hsa-miR-6870-5p
- hsa-miR-4644
- hsa-miR-185-5p
- hsa-miR-6129
- hsa-miR-3689c
- hsa-miR-30b-3p
- hsa-miR-6779-5p
- hsa-miR-4510
- hsa-miR-6794-5p
- hsa-miR-6825-5p
- hsa-miR-6799-5p
- hsa-miR-6130
- hsa-miR-149-3p
- hsa-miR-1273h-5p
- hsa-miR-765
- hsa-miR-4311
- hsa-miR-6883-5p
- hsa-miR-3689a-3p
- hsa-miR-6127
- hsa-miR-7111-5p
- hsa-miR-6760-5p
- hsa-miR-5698
- hsa-miR-6133
- hsa-miR-1249-5p
- hsa-miR-4723-5p
- hsa-miR-4716-3p
- hsa-miR-3689b-3p
- hsa-miR-4306
- hsa-miR-6871-5p
- hsa-miR-186-5p
- hsa-miR-8085
